Zic3 (zinc finger protein of the cerebellum 3)
Mus musculus, ChIP-Atlas target genes

Method: ChIP-seq peaks within 1 kb of the transcription start site, averaged over public experiments; at most 1,000 genes are listed

Genes ranked by mean peak score (1000):
Alg14, Cd38, Gatad2a, Ufsp1, Letmd1, Znrf1, Pabpc1, Atrn, Smc6, Gen1, Eno1, Gid4, Asxl1, Prdm4, Mphosph8, Man2a2, Spata24, Zcrb1, Pphln1, Slc6a16, Arfgef1, Ywhae, Vezt, Fgd6, Zfp964,
Wsb2, Trabd, Donson, Apbb2, Lama1, Colec12, Tbc1d5, Qpct, Rnf125, Grb2, Sbk1, Fbxo5, Apc, Exoc6b, Sfxn2, Arl3, Enpp4, Chd1, Rbm47, Cerkl, Wdr59, Ubr5, Pitx3, Slc12a4, Pacsin2,
Faim, Notch2, Ints9, Hmbox1, Mkx, Ptprz1, Oga, Myo10, Ca14, Slc16a9, Itm2b, Ndrg1, Arap2, Mreg, Ptpra, Slc37a3, Tagln3, Serpini1, Pdcd10, Ccdc30, Coq2, Marchf7, Mllt10, Cep70, Tmco4,
Irgm1, Mbd3, Polg2, Mpped2, Ddx20, Ncdn, AU040320, Zfp9, Tbc1d9, Adgra2, Tmem62, H1f2, Glul, Ubtf, Terf2, Tmed7, Eif1a, Nkiras2, Mios, Rheb, E030030I06Rik, Flywch1, Prkag1, Cul5, Wipi2,
Tmem131l, Ptch2, Adnp2, Kif17, Ddah2, Pdcd2, B3gnt7, Rif1, Pou2f1, Pde3a, Pou5f1, Asap2, Chrac1, Mapk14, Sh3rf1, Arid3c, Ppp2ca, Atxn3, Trim72, Zdhhc6, Vti1a, Pcif1, Slc12a2, Pxdc1, Rpp14,
Htd2, Hcfc2, Dynll2, Plcxd1, Cuedc1, Arl2, Nudt1, Cdhr1, H3f3a, Fbxl7, Dhx32, G2e3, Sptb, Prelid3a, Lrrn2, Tprn, Golm2, Pvr, Mylpf, Rtcb, App, Agfg1, Nphp3, Kdm2b, Cep112,
Tulp4, Tbc1d10b, Smad7, Coro2a, Gjc1, R3hdm2, Arhgap32, Tmc7, Abl2, Trim7, Zbtb25, Zbtb1, Tfeb, Stmn1, Ccn2, Slc35f2, Ppp2r5b, Klf5, Frzb, Mapk4, Lhx1, Sema6a, Slco5a1, Fam107a, Pdp2,
Chid1, Shoc2, Bbip1, Slc15a1, Tsga10, Slc13a2, Tanc1, Pik3r3, Zfp36, Tgfbr1, Zfp64, Coil, H2az2, Mterf1b, Ralb, Ncoa1, Hnrnpa2b1, Cbx3, Garre1, Syne1, Usp13, AU022252, Stx11, Mllt1, Cacng2,
Arhgap42, C1ql1, Fnta, Mterf1a, Neurog3, Fam227b, Dtwd1, Tada1, Zfp868, Snn, Kif5c, Mmp25, Shroom3, Med12l, D3Ertd751e, Krtap10-31, Fahd2a, Ccdc60, Tfpi, D5Ertd579e, Pnrc1, Slc39a4, Mapre2, Lrrc8d, Mib2,
Casc3, Klhl1, Rab4a, Dcaf11, Pdia3, Catsper2, Ryr2, Trim36, Hif3a, Exd2, Msc, Tmem63b, Mrpl14, Ifitm1, Cdkl2, Slc14a1, Rtkn, Rassf8, Zfp976, Fcor, Cdkn2aip, Ssh1, Nacc1, Usp37, Cnot9,
Snx17, Eif2b4, Rmi1, Hnrnpk, Krtap10-30, Stk32a, Snrnp70, Grid2ip, T2, Skic8, Lifr, Slc25a22, Phf10, Cpsf4l, Parp6, Mllt6, Cd47, Ppp2r3a, Rnf8, Gsx1, Hdac1, Crocc, Lsm14b, Rgs12, Slc9a3,
Smad4, Scd1, Loxl3, Dok1, Hipk2, Usp10, Set, Vrtn, Gdpgp1, Cib1, Prnp, Prn, Ypel1, H2-DMa, Brd2, Mt1, Zdhhc2, Krtap10-34, Kcnj4, Fstl1, Inafm2, Bcl10, Chst15, Phlpp2, Msh6,
Dennd1a, Tapbp, B3gnt2, Krtap10-24, Zfand6, Ube2d1, Coq8b, Hsdl1, Dnaaf1, Tmeff1, Gne, Cds1, Lefty1, Zfp62, Siral2, Umad1, Rpa3, Trip12, Fbxo36, Smarca1, Unc5b, Rest, Pik3cd, Lrrn4, Tdrd3,
Tor4a, Mthfd2l, Timm44, Asap1, Zfp341, Trim25, Ost4, Tab1, Meaf6, Ust, Gpsm2, Nherf1, Prkar1a, Togaram1, Klhl28, Actn1, B3gnt4, Spag4, Pgrmc2, Pelp1, Pdrg1, Lrrc8b, Ap1g2, Col13a1, Akip1,
Usp36, Cst3, Klhdc8b, Ccdc71, Spart, Prmt9, Mrpl49, Fau, Zhx1, Dmtn, Mturn, Castor1, Ttc21b, Enah, Tmem117, Trp53bp1, Tle4, Scrt2, Hmga1b, Hmga1, P3h1, Glra1, Mov10, Sbk2, Mafg,
Phc2, Alg13, Mamstr, Prrc2b, Gngt2, Abi3, Tmem42, Srd5a3, Pygo2, Ppp1r36, Zyg11a, Nefh, Ap1b1, Obsl1, Inha, Ptch1, Naa16, Cfap300, Prex1, Phldb1, Ttc28, Mapk8, Mapk3, AI413582, Spred1,
Syde2, Foxf1, Mtap, Abca8b, Pdpr, Ndrg4, Ptk7, Pald1, B4galt2, Cd24a, Tle6, Smarce1, Atg5, Ift140, Cramp1, Foxp1, Timcc, Mnx1, Sec22b, Cep63, Anapc13, Unkl, Spint1, Adam22, Pum1,
2300009A05Rik, Ptpdc1, Ropn1l, Napepld, Kcnn2, Cd55, Plcb4, Abi2, Rnf220, Slc4a2, Rasgef1a, Oplah, Stk38, Il17rd, Aktip, Klf6, C2cd2, Cep55, Vrk1, Kank2, Nid2, Mmp15, Mrps15, Tvp23a, Timm9,
2700049A03Rik, Dnttip2, Cd63, Apoe, Parp12, Gab1, Bcl7b, Bag3, Prickle1, Vdac3, Suz12, Rasgrp2, Kcnc2, Akt2, Ptpn14, Nup85, Clip4, Skil, Hmgxb4, Trim68, Mpc1, Gja4, Ttc9b, Utp14b, Acsl3,
Spink2, Col27a1, Rbm24, Prom1, Mtfr1l, Sec22c, Krtap10-28, Baz1b, Slc17a5, Fn1, Pdxdc1, Mpv17l, Picalm, Sulf1, Syne2, Trmt1, Fgfr2, Qng1, Hivep2, Adamts7, Gab2, Krtap10-21, Tent5c, Efemp1, Tafa3,
Ednrb, Nfix, Foxd2, Tpd52, H3c13, H2bc18, Tfg, Tbl1xr1, Neil1, Chn1, Plaat3, Immp2l, Setdb2, Nsrp1, Gm45935, Cab39l, Got2, Dnaaf9, Tsc22d3, Has3, Dhrs7b, Fbrsl1, Poll, Dpcd, Tmem161a,
Rybp, Pcbp2, Recql4, Lrrc14, Dctn4, Rbpjl, Fads1, Proser2, Atp11b, Per3, Camkk1, Kcnq3, Hinfp, Lpgat1, Reep2, Slc30a10, Steap3, Coa4, Cox5a, Smad6, Rcsd1, Gabrb3, Slco4c1, Cmas, Slc31a1,
Fkbp15, Ccdc9, 2510009E07Rik, Slc66a2, Rbm45, Lgmn, Pdha1, Tcirg1, Ptdss1, Mterf3, Nbea, Ppp1ccb, Ppp1cc, Cand2, Jade3, Krtap10-4, Tmem229a, Hectd1, Rprd2, Scaf11, Kctd9, Cdca2, Tef, Stc2, Numa1,
Mad2l2, Plin3, Zfp687, Slc46a3, Csnk2a1, Camk1d, Zfat, Phyhipl, Nadk2, Dyrk4, Klhl34, Ctif, Appl2, Yod1, Ptdss2, Pms1, Ormdl1, Acot11, Col26a1, Snx15, Phf20, Fam241b, Dgkd, Bcl7c, Trip10,
Slc30a9, Fbxl15, Ppat, Paics, Gtf3c4, Ddx31, Csrp2, Rrbp1, 1700008O03Rik, Cluh, Wnt11, Krtap10-33, Fndc3b, Trmt61a, Mnt, Dnajc10, Trim33, Ksr2, Chrna9, Tusc1, Srpra, Foxred1, Cdk6, Etv6, Mkrn2,
Smim1, H3c15, H3c14, Slc9a9, Mettl14, Rab37, Tbx1, Klhl13, Gna13, Dsn1, Maz, Hmgb3, Tmem121b, Nmnat3, Krtap10-20, Gadd45g, Tdh, Hr, Socs5, Socs2, Alg9, Pdpk1, C1ql3, Utp15, Ankra2,
Rnf122, Krtap10-10, Slc38a12, Nat9, Nlgn2, Slc25a24, Hspb1, Zscan10, Cenpb, Kcng3, Slc25a1, Tiparp, Clasp1, Fam169b, Caprin1, Ppp1r14a, Hnrnpr, Tlr2, Mob4, Dpf3, Frg2f1, Foxj3, Mrc1, Wbp4, Elf1,
Tpm1, Zfp319, Usb1, Dmap1, Ndufa6, Sugt1, Ninj1, Prmt8, Ppp3cb, Actr10, Atp1b2, Draxin, Lama5, Cds2, Fgfrl1, Fut4, Myo1e, Nectin2, Cnot2, Fam171a1, Pierce2, Ccpg1, Dusp10, Bcap31, Abcd1,
1700056E22Rik, P2ry1, Map3k20, Sf3a1, Ccdc157, Cfap20dc, Tmcc1, Slc22a23, Ntng1, Erc1, Col5a1, Bltp3a, Spast, Dennd2c, Caps2, Pm20d2, Fyn, Mgat1, Chd7, Fam90a1b, Apoo, Pdgfra, Avl9, Chrm4, Exosc6,
Zfta, Rell1, Ube3c, Usp32, Retreg1, Rnf103, Mfap3l, Trim8, Cltc, Eif4e, Trerf1, Pcgf1, Ggps1, Arid4b, Galnt16, Brwd1, Ppara, Unk, Uhrf2, Fut10, Nyap1, Stx8, Slain2, Cfap52, Plekhh1,
Cxcl11, Nadsyn1, Dhcr7, Dvl1, Abr, Itga9, Tha1, Lpar2, Zbtb12, Racgap1, Zeb2, Tmem170b, Arhgap19, Zkscan5, Afap1l2, Cdk19, Gcnt4, Iqgap2, Pld6, Mob1a, Sdc4, Adamts18, Adnp, Xpo6, Zfp286,
Ipo8, Iars2, Clcn4, Clasp2, Pkm, P3h2, Tmtc4, Cdc16, Bloc1s5, Atp9a, Rrm2, Ap3b2, Usp48, Clk1, Wipf1, Ahdc1, Cand1, Crh, Malt1, Camk2n1, Sbno2, Ido1, Inf2, Amd2, Amd1,
Ptpn3, Hhip, Hes3, Hapln4, Cfl1, Epm2a, Dab1, Zscan30, Msra, Mindy2, Susd2, Pcmt1, Lats1, Btf3l4, Pdzd2, Hs3st5, Epn3, Poc1b, BC107364, Plekha7, Dse, Eeig1, Cacng7, Cachd1, Cnn3,
Epb41l4a, Adam12, Tor1b, Ddx3x, Jak2, Fam107b, Mink1, Lamb1, Nhsl3, Setx, BC031181, Mn1, Trmt9b, Myadml2, Rnf216, Phactr2, Atp6v1c2, Tob1, Nfe2l2, Xbp1, Pyurf, AB010352, Upp2, Fbp1, Kcnab3,
Midn, Fam161a, Stk32b, Vsx1, Impdh2, Hey1, Zfp787, Vgll3, Hcn1, Igf2bp3, Snap29, Pi4ka, Rhbdl3, Slc27a2, Phax, Aldh7a1, Fcho2, Adamts20, Triobp, Spry4, Ugp2, Utp23, Mettl9, Tmem119, Smyd2,
Mpzl1, Sco2, Hmx3, Cbll1, Sh3gl3, Hoxd3, Gpbp1, Ripply1, Klf1, Pdp1, Jpt1, Rbms1, Chrd, Lingo1, Dab2ip, Krabd3, Wbp11, Ccdc6, Pnkd, Pdik1l, Htr1d, Hs3st3a1, Ppm1n, Dner, Slc35g2,
Mycl, Nrros, Lypd6b, Fubp3, Zyg11b, Hoxc13, Raph1, Axl, Mapkapk2, Wnt16, Slc22a17, Ap1g1, Tmem178, Ubtd1, Mms19, Dus2, Ddx28, Nt5c3, Coch, Cux2, Iqch, Aagab, Sap18b, Sap18, Hsp90ab1,
Kcna2, Fbxo25, Txlng, Ccdc194, Pex11g, Rhbdf1, Prune1, Grap2, Mylip, Wiz, Trmt1l, Swt1, Kmt2c, Afg1l, Fam20b, G0s2, Klhl22, Rnaseh2b, Plekhg5, St6galnac2, Ghitm, Fignl1, Ago3, Zfp839, Zfp217,
Klf4, Actl6b, Kctd12, Fitm2, Podn, Hip1, Cped1, Gabpb2, Pcdhgb6, Pcbp1, Ginm1, Trim66, Top3b, Elmod1, Aff4, Pus3, Ddx25, Tmem198, Chpf, BC049715, Herc6, Peds1, Tdp2, Acot13, Tubb5,
Fbxl19, Tmem200c, Tcf7l2, Speg, Rgl2, Ddb2, Rock2, Galk1, Mob1b, Cecr2, Skor1, Gse1, Rab11fip1, Gmeb2, Barx2, Ccdc66, Irx2, Sowahc, Septin10, Sh3bp2, Atp2b1, Prrc1, Krtap10-29, Fgf4, Il17d
